Organism: Homo sapiens
Source: Harmonizome dataset TISSUES Text-mining Tissue Protein Expression Evidence Scores
Set type: tissue
Association: protein-tissue associations from automated text-mining of biomedical literature
Measurement: association by text-mining

Genes (79):
- KDM5A (lysine demethylase 5A)
- BGLAP (bone gamma-carboxyglutamate protein)
- ALPG (alkaline phosphatase, germ cell)
- ALPL (alkaline phosphatase, biomineralization associated)
- ALPP (alkaline phosphatase, placental)
- RUNX2 (RUNX family transcription factor 2)
- BMP2 (bone morphogenetic protein 2)
- SP7 (Sp7 transcription factor)
- NELL1 (neural EGFL like 1)
- IMMP2L (inner mitochondrial membrane peptidase subunit 2)
- FOXF1 (forkhead box F1)
- CLEC4D (C-type lectin domain family 4 member D)
- BMPR1B (bone morphogenetic protein receptor type 1B)
- HBA1 (hemoglobin subunit alpha 1)
- HBA2 (hemoglobin subunit alpha 2)
- ACAN (aggrecan)
- CD34 (CD34 molecule)
- PPARG (peroxisome proliferator activated receptor gamma)
- MSX2 (msh homeobox 2)
- BMP4 (bone morphogenetic protein 4)
- FGF2 (fibroblast growth factor 2)
- UPK1B (uroplakin 1B)
- COL2A1 (collagen type II alpha 1 chain)
- COL6A2 (collagen type VI alpha 2 chain)
- VEGFA (vascular endothelial growth factor A)
- THY1 (Thy-1 cell surface antigen)
- MMP15 (matrix metallopeptidase 15)
- GDF7 (growth differentiation factor 7)
- SOX9 (SRY-box transcription factor 9)
- UTF1 (undifferentiated embryonic cell transcription factor 1)
- SPP1 (secreted phosphoprotein 1)
- TNMD (tenomodulin)
- MESP1 (mesoderm posterior bHLH transcription factor 1)
- FABP4 (fatty acid binding protein 4)
- PLIN1 (perilipin 1)
- SMO (smoothened, frizzled class receptor)
- PAX1 (paired box 1)
- UPK2 (uroplakin 2)
- DLK1 (delta like non-canonical Notch ligand 1)
- YWHAZ (tyrosine 3-monooxygenase/tryptophan 5-monooxygenase activation protein zeta)
- GDF5 (growth differentiation factor 5)
- BMP5 (bone morphogenetic protein 5)
- LEP (leptin)
- UPK3A (uroplakin 3A)
- DKK1 (dickkopf Wnt signaling pathway inhibitor 1)
- CCN2 (cellular communication network factor 2)
- COL10A1 (collagen type X alpha 1 chain)
- IBSP (integrin binding sialoprotein)
- PAX9 (paired box 9)
- IGF1 (insulin like growth factor 1)
- LARGE1 (LARGE xylosyl- and glucuronyltransferase 1)
- NES (nestin)
- MAP2 (microtubule associated protein 2)
- HSPA1B (heat shock protein family A (Hsp70) member 1B)
- TSPO (translocator protein)
- GLI1 (GLI family zinc finger 1)
- CD163 (CD163 molecule)
- NOG (noggin)
- ACVR1B (activin A receptor type 1B)
- DNM1 (dynamin 1)
- CD44 (CD44 molecule (IN blood group))
- SHH (sonic hedgehog signaling molecule)
- SOCS3 (suppressor of cytokine signaling 3)
- TGFB3 (transforming growth factor beta 3)
- CA12 (carbonic anhydrase 12)
- MFN2 (mitofusin 2)
- FN1 (fibronectin 1)
- HTRA1 (HtrA serine peptidase 1)
- MSX1 (msh homeobox 1)
- VWF (von Willebrand factor)
- PTCH1 (patched 1)
- VEGFB (vascular endothelial growth factor B)
- SOX2 (SRY-box transcription factor 2)
- TLR1 (toll like receptor 1)
- DPT (dermatopontin)
- AXIN2 (axin 2)
- PROM1 (prominin 1)
- NANOG (Nanog homeobox)
- TLR5 (toll like receptor 5)

Gene set: adipose-derived stromal cell
Adipose-derived stromal cells have been shown to have multiple lineage differentiation properties and to be suitable for tissues regeneration in many degenerative processes. (BRENDA Tissue and Enzyme Source Ontology, BTO_0004752)
